Organism: Homo sapiens
Source: Harmonizome dataset DisGeNET Gene-Disease Associations
Set type: disease
Association: gene-disease associations curated from genetic association studies
Measurement: genetic association by data aggregation from genome-wide association and other genetic association studies

Genes (11):
- CDKN2A (cyclin dependent kinase inhibitor 2A)
- GSTM2 (glutathione S-transferase mu 2)
- TERT (telomerase reverse transcriptase)
- KIT (KIT proto-oncogene, receptor tyrosine kinase)
- UPK2 (uroplakin 2)
- PCNA (proliferating cell nuclear antigen)
- BCL2 (BCL2 apoptosis regulator)
- CD274 (CD274 molecule)
- NTRK1 (neurotrophic receptor tyrosine kinase 1)
- GSTM1 (glutathione S-transferase mu 1)
- NME1 (NME/NM23 nucleoside diphosphate kinase 1)

Gene set: Bladder Squamous Cell Carcinoma
A carcinoma of bladder that is manifested in squamous cells of the bladder. (Human Disease Ontology, DOID_3742)
Link: https://www.disgenet.org/browser/0/1/0/C0279681
